Disease: cataract 48
Species: Homo sapiens
Database: Alliance of Genome Resources disease annotations
Description: A cataract that has material basis in homozygous mutation in the DNMBP gene on chromosome 10q24 and is characterized by infantile or early-childhood cataracts and visual impairment.
Identifier: DOID:0070354
Synonyms: CTRCT48; DNMBP-RELATED CONDITION
Parent terms: is a autosomal recessive disease; is a cataract
Evidence codes: IAGP association of genotype and phenotype; IEA electronic annotation

Associated genes (3):
- TIAM2 (TIAM Rac1 associated GEF 2): implicated via orthology, IEA based on sif (Dme)
- DNMBP (dynamin binding protein): implicated, IAGP
- TIAM1 (TIAM Rac1 associated GEF 1): implicated via orthology, IEA based on sif (Dme)
